Transcription factor: SOX9 (SRY-box transcription factor 9)
Species: Homo sapiens
Database: UniBind robust binding sites
Method: ChIP-seq peaks with a well-placed motif match, within 1000 bases of a transcription start site; from most of the collection's experiments

Genes with a site, most supported first (26):
- CCNL2 (cyclin L2)
- MRPL20-AS1 (MRPL20 antisense RNA 1)
- NFYC (nuclear transcription factor Y subunit gamma)
- RBM15 (RNA binding motif protein 15)
- RBM15-AS1 (RBM15 antisense RNA 1)
- ENSA (endosulfine alpha)
- LOC112268239 (uncharacterized LOC112268239)
- NUCB2 (nucleobindin 2)
- CDK2AP2 (cyclin dependent kinase 2 associated protein 2)
- ENSG00000289343
- IGSF9B (immunoglobulin superfamily member 9B)
- EFNB2 (ephrin B2)
- GLRX5 (glutaredoxin 5)
- SNHG10 (small nucleolar RNA host gene 10)
- CDH7 (cadherin 7)
- PRKACA (protein kinase cAMP-activated catalytic subunit alpha)
- SLC25A42 (solute carrier family 25 member 42)
- ZNF8-ERVK3-1 (ZNF8-ERVK3-1 readthrough (NMD candidate))
- ZNF8-DT (ZNF8 divergent transcript)
- ZNF8 (zinc finger protein 8)
- RRM2 (ribonucleotide reductase regulatory subunit M2)
- TMEM45A (transmembrane protein 45A)
- PHTF2 (putative homeodomain transcription factor 2)
- TMEM60 (transmembrane protein 60)
- PIP5K1B (phosphatidylinositol-4-phosphate 5-kinase type 1 beta)
- TUBB4B (tubulin beta 4B class IVb)
